Aspergillosis
Homo sapiens, Enrichr library Rare Diseases GeneRIF ARCHS4 Predictions

Set type: genes associated with a disease
Resource: https://www.ncbi.nlm.nih.gov/gene/about-generif

Genes (200):
TNIP1, C3AR1, RPS6KA1, CTSS, VNN2, RASSF5, GPR84, TYMP, TLR2, TLR1, IL10RA, MAN2B1, UNC93B1, BCL3, NCF4, TBXAS1, IL6R, ITGAM, THEMIS2, MYO9B, AP5B1, PILRA, ADGRE5, TNFAIP2, FPR1,
ARHGAP27, SIRPB2, PSAP, PLBD1, WAS, LCP1, NCKAP1L, TNFRSF14, LGALS9, CHST15, CYBB, MCL1, TLR8, PPP1R18, PLEKHO2, CYTH4, IL17RA, CCR1, AMPD3, GRN, ADAM8, HCK, MXD1, CD68, LAPTM5,
P2RY13, EHBP1L1, PIK3AP1, EHD1, FCGR2C, GMIP, CLEC4E, GNAI2, ADA2, LYN, STK40, SIGLEC14, PTPRE, FCGR3A, DOK3, ABTB1, ARHGAP30, NPL, DOCK2, SLC43A2, MYD88, RNF19B, NFAM1, RHOG, GLIPR2,
SIGLEC9, ACSL1, LITAF, OSCAR, ARAP1, TLR4, VASP, OGFRL1, PRKCD, VSIR, PLCB2, FPR2, TGFB1, CD53, FCGRT, NCF1, RIN3, APOBEC3A, ADGRE2, GBP2, MGAT1, ARRB2, GLT1D1, RNF149, HLA-E,
GPSM3, SPI1, SBNO2, LILRA1, PPM1M, DDX60L, ALOX5, NINJ1, SIGLEC1, SQOR, SECTM1, STX11, NADK, EVI2B, TAP1, ZDHHC18, LRRC25, NFKB2, FGR, CD300LB, FMNL1, EFHD2, NAMPT, SIRPB1, MNDA,
NLRC4, FGL2, IFNGR2, CSF2RB, PTPRJ, LILRB1, IRF5, EMILIN2, RELB, SLC11A1, LILRB4, IFI30, VAV1, CD4, NOD2, HK3, TYROBP, CASP5, IGSF6, MX2, LILRA2, CEBPB, CEACAM3, LILRB3, PTAFR,
HRH2, TRIM25, PTPN6, LCP2, MYO1G, LILRB2, HCLS1, MPEG1, WIPF1, CFP, BCL6, CCR5, LILRA6, NCF1C, AQP9, CYTH1, NCF1B, MYO1F, PIK3R5, AOAH, PLAUR, CTSZ, ZC3H12A, DHX58, ITGAX,
LSP1, FCER1G, SMAP2, HLA-A, IRF1, TCIRG1, CLEC7A, SIGLEC5, TMEM127, APOBR, HLA-B, ADCY7, NCF2, TREM1, TNFRSF10C, C5AR1, SLC15A3, STAT6, ELF4, TNFRSF1B, RELT, SAMHD1, STXBP2, APBB1IP, SIRPA
